Gene set: PMC6035094 F3
Species: Homo sapiens
Database: Enrichr library PFOCR Pathways 2023
Study: PMC6035094
Set type: genes read from a pathway figure of a published paper
Resource: https://pfocr.wikipathways.org/

Genes (21):
- ELK1 (ETS transcription factor ELK1)
- IK (IK cytokine)
- IRF3 (interferon regulatory factor 3)
- MAP2K6 (mitogen-activated protein kinase kinase 6)
- MAPK1 (mitogen-activated protein kinase 1)
- MAPK12 (mitogen-activated protein kinase 12)
- MYD88 (MYD88 innate immune signal transduction adaptor)
- RARA (retinoic acid receptor alpha)
- TAB1 (TGF-beta activated kinase 1 (MAP3K7) binding protein 1)
- TAB2 (TGF-beta activated kinase 1 (MAP3K7) binding protein 2)
- TANK (TRAF family member associated NFKB activator)
- TBK1 (TANK binding kinase 1)
- TICAM2 (TIR domain containing adaptor molecule 2)
- TIRAP (TIR domain containing adaptor protein)
- TLR1 (toll like receptor 1)
- TLR2 (toll like receptor 2)
- TLR4 (toll like receptor 4)
- TLR6 (toll like receptor 6)
- TNF (tumor necrosis factor)
- TRAF3 (TNF receptor associated factor 3)
- TRAF6 (TNF receptor associated factor 6)
